histone acetyltransferase activity (GO:0004402)
Caenorhabditis elegans, WormEnrichr library GO Molecular Function AutoRIF Predicted zscore

Set type: genes predicted for the term from their co-expression with genes already linked to it

Genes (200):
afd-1, agr-1, ags-3, ain-1, ain-2, apb-1, apl-1, arrd-4, atf-6, atg-2, B0286.1, baz-2, bed-2, bet-1, bet-2, C05E11.3, C06A6.2, C06B8.7, C16H3.3, C17H11.6, C33D9.6, C52B9.8, casc-3, cbp-1, cdc-14,
cdc-25.2, ced-11, ceh-20, ceh-27, cey-1, chd-3, chd-7, chts-1, cnt-2, coh-1, crb-1, csk-1, cst-1, cwn-2, daf-1, daf-19, dct-1, ddr-2, dgn-1, dhcr-7, din-1, dip-2, dlg-1, dpy-21, dpy-22,
dpy-27, dsh-1, dyf-7, dys-1, ebax-1, EEED8.2, efn-4, egl-27, egl-30, egl-46, elt-6, epc-1, epg-7, epn-1, exc-4, eya-1, F09C8.2, F13C5.2, F14B4.1, F20C5.6, F26F12.3, F33E2.5, F33G12.6, F35D2.3, F46H5.4,
F47G4.4, F52G3.1, F53B3.5, F57A8.1, F57G12.1, F58H1.5, F59C12.3, fbxc-51, flcn-1, gei-4, gldi-4, grdn-1, ham-2, hbl-1, hmp-1, hmr-1, hpk-1, igcm-3, ina-1, inx-3, irx-1, jmjd-3.1, K04B12.2, K09F5.6, K10C3.4,
kal-1, ldb-1, let-19, let-418, let-526, let-607, lgl-1, lin-17, lin-59, lin-66, lit-1, lron-11, M03D4.4, mab-20, magu-2, mbk-2, mec-8, mel-11, mig-10, mig-13, mig-15, mig-38, miz-1, mls-2, mnp-1,
ncam-1, ncx-3, nhr-46, nlr-1, nra-3, nsy-1, osg-1, pab-2, pac-1, pat-9, pbrm-1, pha-4, pis-1, pptr-1, pqn-21, pqn-41, pqn-53, pqn-80, prkl-1, pros-1, ptp-3, pxd-1, R02D5.1, R04E5.8, R10E11.6,
R148.5, rho-1, rin-1, sam-10, sax-3, scd-1, sdn-1, set-16, set-19, set-26, skr-21, smp-1, somi-1, sor-1, spat-3, spc-1, sto-1, sup-26, sup-37, swsn-4, syd-2, syd-9, syg-2, T02E9.5, T09B4.5,
T26C12.3, T28F4.1, tam-1, tcl-2, ten-1, toca-1, tol-1, tres-1, unc-130, unc-70, unc-73, unc-84, vab-1, vab-3, W03G11.4, W06H8.6, wnk-1, Y49A10A.2, Y65A5A.1, Y71A12B.18, zag-1, zfp-1, zfp-3, zig-10, ZK484.3
